abnormal mammary gland epithelium physiology
Mus musculus, Mouse Genome Informatics, Mammalian Phenotype annotations of single-gene genotypes

any functional anomaly of the mammary gland epithelium which is normally enveloped by a basement membrane, embedded into fatty connective tissue stroma, and organized as a bilayer, with an inner luminal layer of secretory epithelial cells, and an outer basal layer; each cell layer expresses specific molecular markers; luminal epithelial cells are characterized by the expression of the receptors for systemic hormones, i.e. estrogens, progesterone and prolactin, whereas basal cells (aka myoepithelial cells) express smooth muscle contractile proteins; in functionally differentiated mammary gland, during lactation, luminal cells produce milk, whereas myoepithelial cells are contractile and serve for milk expulsion

Identifier: MP:0010172
Parent terms: is a abnormal mammary gland physiology
Child terms with annotated genes: increased mammary gland epithelial cell proliferation (6); decreased mammary gland epithelial cell proliferation (14); abnormal mammary gland myoepithelium physiology (1)

Genes whose perturbation gives this phenotype (3):
- Bhlha15 (basic helix-loop-helix family, member a15): Bhlha15<tm1Skz>/Bhlha15<tm1Skz> PMID:16645041
- Cebpb (CCAAT/enhancer binding protein beta): Cebpb<tm1Vpo>/Cebpb<tm1Vpo> PMID:9637692
- Mir193b (microRNA 193b): Mir193b<tm1.2Mam>/Mir193b<tm1.2Mam> PMID:25236432

Further genes annotated to more specific terms (19):
Gt(ROSA)26Sor, Neat1, Ddr1, Pgr, Agap2, Cebpd, Oas2, Igfbp7, Mrtfa, Robo1, Ccne1, Dgat1, Brca1, Cuzd1, Med1, Slc30a2, Sprn, Pygo2, Stat6
